# accessory olfactory bulb anlage

Organism: Mus musculus
Source: Alliance of Genome Resources curated wild-type expression
Aspect: anatomical structure

Genes expressed here (13):
- Cdh2 (cadherin 2): (TS23, RNA in situ) PMID:17278136
- Cdh8 (cadherin 8): (TS23, RNA in situ) PMID:17278136
- Nrp2 (neuropilin 2): (TS22, RNA in situ) PMID:17329426
- Cdh13 (cadherin 13): (TS23, RNA in situ) PMID:17278136
- Lmo4 (LIM domain only 4): (TS22, RNA in situ) PMID:17329426
- Cdh4 (cadherin 4): (TS23, RNA in situ) PMID:17278136
- Pcdh7 (protocadherin 7): (TS23, RNA in situ) PMID:15905963
- Grm1 (glutamate receptor, metabotropic 1): (TS22, immunohistochemistry) PMID:9742149
- Cdh3 (cadherin 3): (TS23, RNA in situ) PMID:17278136
- Tbx21 (T-box 21): (TS22, RNA in situ) PMID:17329426
- Ntng1 (netrin G1): (TS22, RNA in situ) PMID:17329426
- Pcdh9 (protocadherin 9): (TS23, RNA in situ) PMID:15905963
- Lhx2 (LIM homeobox protein 2): (TS22, RNA in situ) PMID:17329426

Further genes annotated to more specific terms (3):
Cdh10, Cdh11, Cdh6

Identifier: EMAPA:36584
Parent terms: part of olfactory lobe
Child terms with annotated genes: accessory olfactory bulb anlage mitral cell layer (5)
